Organism: Rattus norvegicus
Source: Rat Genome Database disease ontology annotations
Evidence codes: ISO sequence orthology

Genes annotated directly (1):
- Alg14 (ALG14, UDP-N-acetylglucosaminyltransferase subunit): ISO from OMIM; ISO from ClinVar PMID:16199547

Disease: congenital myasthenic syndrome 15
A congenital myasthenic syndrome characterized by onset of progressive fatigable proximal muscle weakness in childhood that has material basis in compound heterozygous mutation in the ALG14 gene on chromosome 1p21.
Identifier: DOID:0110658
Synonyms: CMS15; CMSWTA; congenital myasthenic syndrome 15 without tubular aggregates; congenital myasthenic syndrome without tubular aggregates
Parent terms: is a autosomal recessive disease; is a congenital myasthenic syndrome
